Signature: Breast_Minn05_18genes_LungMets
Species: Homo sapiens
Database: GeneSigDB
Description: Partial list of lung metastasis signature genes used to classify primary breast cancers expressing the lung metastasis signature (Only 18 genes with P < 0.05 are shown.) Also used in publication 17420468
Tissue: Breast
Study organism: Human
Platform: affy_U133A
Source paper: PMID 16049480, GeneList1

Genes (17):
- ADIRF (adipogenesis regulatory factor)
- ANGPTL4 (angiopoietin like 4)
- CXCL1 (C-X-C motif chemokine ligand 1)
- CXCR4 (C-X-C motif chemokine receptor 4)
- EREG (epiregulin)
- FSCN1 (fascin actin-bundling protein 1)
- ID1 (inhibitor of DNA binding 1)
- KYNU (kynureninase)
- LTBP1 (latent transforming growth factor beta binding protein 1)
- LY6E (lymphocyte antigen 6 family member E)
- MAN1A1 (mannosidase alpha class 1A member 1)
- MMP1 (matrix metallopeptidase 1)
- NEDD9 (neural precursor cell expressed, developmentally down-regulated 9)
- PLAAT4 (phospholipase A and acyltransferase 4)
- PTGS2 (prostaglandin-endoperoxide synthase 2)
- TNC (tenascin C)
- VCAM1 (vascular cell adhesion molecule 1)
